male genitalia development
Drosophila melanogaster, Gene Ontology annotations

The process whose specific outcome is the progression of the male genitalia over time, from its formation to the mature structure.

Identifier: GO:0030539
Synonyms: male genital development
Parent terms: is a genitalia development; is a reproductive system development; part of male sex differentiation
Child terms with annotated genes: male genitalia morphogenesis (19)
Aspect: biological process
Evidence codes: IMP mutant phenotype

Genes annotated directly (4):
- salm (spalt major): involved in, IMP PMID:12925729
- salr (spalt-related): involved in, IMP PMID:12925729
- ken (ken and barbie): involved in, IMP PMID:14518006
- Abd-B (Abdominal B): involved in, IMP PMID:16319117

Further genes annotated to more specific terms (19):
br, bsk, Fas2, hep, Myo31DF, Myo61F, mys, N, otk, otk2, puc, Pvr, Rab5, rpr, scaf, slpr, tnc, Uvrag, Vps25
